Organism: Homo sapiens
Source: RegNetwork

Targets (1):
- RELA (RELA proto-oncogene, NF-kB subunit)

Regulator: TAF4B (TATA-box binding protein associated factor 4b)
